RELA GM18526 HG19
Homo sapiens, ChEA3, ENCODE ChIP-seq library

Content: genes bound by the factor in one ENCODE ChIP-seq experiment

Putative targets (770):
ABCA7, ABCC10, ACO2, ACTB, ACTR3, ADI1, AIM2, AKT1S1, ALCAM, ALDH16A1, ANGPTL6, ANKRD30BL, ANKRD33B, ANP32E, ANXA7, AP1G1, AP4E1, AP5Z1, APEX1, APLF, APOM, ARHGAP31, ARHGAP4, ARID2, ARID4B,
ARID5A, ARID5B, ARL5B, ARL6IP1, ARL6IP5, ASF1A, ASXL1, ATAD2B, ATF5, ATG16L2, ATP5MC1, ATP5ME, AUP1, AZIN1, B2M, B3GNT7, B9D2, BAZ1A, BBC3, BBIP1, BIRC2, BIRC3, BLNK, BLOC1S3, BNIP1,
BORCS8, BORCS8-MEF2B, BST2, BTBD19, BTG1, BTG2, CAGE1, CALM1, CALM2, CALR, CAMK2D, CASP9, CBFA2T3, CBLL1, CBX5, CCDC134, CCDC28B, CCDC97, CCL3, CCNL1, CCR10, CCR8, CCT7, CD164, CD40,
CD48, CD69, CD70, CD74, CD79A, CD83, CDK13, CDK19, CEP135, CEP19, CEP192, CFLAR, CHST7, CIITA, CITED2, CKS2, CLEC2D, CLK1, CLPTM1, CLTC, CLUHP3, CNOT1, CNOT9, COMMD3, COMMD3-BMI1,
COX18, COX20, COXFA4, CREB1, CRYZ, CSDE1, CSE1L, CTNNB1, CTSZ, CYB561D2, CYB5D1, CYB5R2, CYLD, CYP20A1, DBI, DCAKD, DCLRE1C, DCP1A, DDR2, DDX39B, DDX50, DENND4A, DHODH, DNAAF2, DNAJA3,
DNAJB2, DNAJC16, DNM2, DNMT1, DOC2GP, DOCK10, DOLK, DPP3, DPP9, DRAM1, DTL, DUSP10, DUSP2, DUSP22, DUSP28, EBI3, EEF1A1, EEF2, EHD1, EHMT1, EIF2B4, EIF2S3, EIF3K, EIF4A2, EIF4G2,
EIF5B, EMP3, ENO3, EPC1, EPRS1, ERCC6L2-AS1, FADS2, FAM89B, FARSA, FASTKD4, FBXO15, FBXO46, FBXO48, FBXW7, FCER2, FCHSD2, FDPS, FEM1A, FGF2, FKBP2, FRA10AC1, FUS, G3BP1, GADD45B, GAS5,
GGPS1, GHRL, GPBP1, GPBP1L1, GPR108, GPR132, GRN, GSK3B, GTPBP2, H1-2, H1-3, H1-4, H1-5, H2AC11, H2AC13, H2AC16, H2AC17, H2AC4, H2AC6, H2AC7, H2AC8, H2AX, H2BC11, H2BC13, H2BC17,
H2BC3, H2BC4, H2BC5, H2BC7, H2BC8, H2BC9, H3C10, H3C11, H3C12, H3C2, H3C3, H3C4, H3C7, H4C13, H4C2, H4C3, H4C6, H4C8, H4C9, HCFC1, HCST, HELQ, HERPUD1, HIGD2A, HIRA,
HIVEP1, HMGB2, HMGCR, HMGXB4, HNF1B, HNRNPA1, HNRNPA1P10, HNRNPH3, HSP90AB1, HSP90B1, HSPA8, HSPD1, HSPE1, HSPE1-MOB4, HSPH1, HTRA2, ICAM1, ICAM2, IER5, IFI30, IFIH1, IFITM1, IGFLR1, IKBKB, IKBKE,
IKZF2, IKZF3, IL17REL, IL21R, IL22RA2, IL27, IL27RA, IL2RG, IL4I1, IL6ST, IL7, ILF3, INO80C, INTS4, INTS6, INTS7, IPCEF1, IPPK, IRF1, IRF2, IRF4, IRF5, ITGB8, JAGN1, JAK3,
JUN, JUNB, KAT6A, KDM4C, KDM8, KEAP1, KLF10, KLF6, KLHL5, KLKP1, KLLN, KMT2B, KMT2E, KMT2E-AS1, KNTC1, KRABD5, KSR1, LASP1, LAT2, LCP1, LIMD2, LINC00309, LINC00339, LMO2, LNPEP,
LPXN, LRIF1, LRP6, LRR1, LSP1, LSR, LUC7L2, MAD2L1BP, MALAT1, MAP1LC3B2, MAP2K7, MAP3K5, MAP3K8, MAP4K1, MARCKS, MARCKSL1, MARF1, MASTL, MCL1, MCU, MDC1, MDM4, MED22, MED29, MEIG1,
MEPCE, METTL21A, MFSD11, MFSD2A, MIA, MIA-RAB4B, MICOS10, MIR142, MIR1538, MIR155HG, MIR195, MIR3153, MIR3190, MIR3191, MIR3652, MIR365A, MIR4285, MIR4453, MIR4453HG, MIR4462, MIR4493, MIR4505, MIR4513, MIR4519, MIR4734,
MIR4736, MIR4754, MIR484, MIR636, MIR638, MIR663A, MIR663B, MIRLET7I, MITD1, MKKS, MKNK2, MLLT6, MMP9, MOB4, MON1B, MPDU1, MRPL1, MRPL30, MRPL40, MRPS12, MRPS18C, MRPS33, MS4A1, MSC, MTF2,
MTIF3, MYH9, MYO1G, NAA38, NABP1, NAPA, NARS1, NBN, NCF2, NCOR1, NDE1, NDUFA6, NDUFA7, NDUFB7, NDUFS7, NEAT1, NECAP2, NEDD9, NEK8, NFAT5, NFE2L2, NFKB1, NFKB2, NFKBIA, NFKBIB,
NFKBID, NFKBIE, NFKBIZ, NFYA, NIBAN1, NIBAN3, NINJ1, NKIRAS1, NMT1, NOC3L, NOCT, NOD2, NOLC1, NOP16, NPC1, NPRL2, NRAS, NRXN2, NSFL1C, NUCLEOLIN, NUFIP2, NUP153, NUP188, NUP54, NUP62,
NUP88, NUSAP1, NXT1, OAS3, OGA, OGDH, OIP5, OPA3, ORAI1, OSGEP, OXTR, P4HA1, P4HB, PACSIN2, PAF1, PAK4, PAN2, PARK7, PARP15, PARP8, PBLD, PBX2, PCBP1, PCBP1-AS1, PDIA4,
PFKM, PFN1, PGBD4, PHF5A, PHIP, PIGL, PIGV, PIGX, PIH1D1, PIK3R1, PIM3, PKM, PLA1A, PLEKHH3, PMAIP1, PMVK, PNRC1, POGLUT1, POLDIP3, POLE3, POLI, POLR1A, POLR2A, POLR2E, PPAN,
PPAN-P2RY11, PPP1R9B, PPP6R1, PPRC1, PRADC1, PRDX5, PRIM2, PRMT1, PRPF39, PSMB8, PSMC3IP, PSMD5, PTBP1, PTCD3, PTEN, PTK6, PTMA, PTPN2, PTPN6, PTPRCAP, RAB4B, RAB4B-EGLN2, RANBP10, RANBP3, RBM14,
RBM14-RBM4, RBM39, RBMS3, RBX1, RCC1, REL, REL-DT, RELA, RELB, REPIN1, REV3L, RFFL, RFTN1, RFX5, RFXANK, RIOK1, RMDN1, RNASEK, RND1, RNF121, RNF207, RNF34, RNU11, RNU12, RPAIN,
RPL10, RPL10A, RPL13, RPL15, RPL26, RPL27A, RPL28, RPL3, RPL31, RPL37, RPL37A, RPL5, RPL7A, RPL7L1, RPLP1, RPS15, RPS16, RPS19, RPS25, RPS26, RPS27, RPS28, RPS5, RPS6, RPS8,
RPS9, RRAS, RSRC2, RTTN, S1PR4, SAE1, SAP18, SARS2, SCAF1, SCAND1, SCO2, SEC22B, SEC23B, SELENOT, SEMA7A, SENP1, SERBP1, SETD5, SF3A3, SF3B1, SFT2D1, SFT2D3, SGPP2, SH2B3, SH3TC1,
SHOC2, SIRT2, SKIL, SLC17A9, SLC1A5, SLC25A23, SLC30A6, SLC35G6, SLC3A2, SLC41A2, SLC75A1, SLC9A8, SMG9, SNHG1, SNHG12, SNHG3, SNHG8, SNORA16A, SNORA24, SNORA3A, SNORA44, SNORA50C, SNORA61, SNORA70, SNORA71D,
SNORD104, SNORD105, SNORD12, SNORD12B, SNORD12C, SNORD2, SNORD24, SNORD25, SNORD26, SNORD27, SNORD28, SNORD29, SNORD30, SNORD36B, SNORD38A, SNORD43, SNORD44, SNORD46, SNORD55, SNORD60, SNORD68, SNORD72, SNORD74, SNORD75, SNORD76,
SNORD77, SNRNP70, SNX17, SNX5, SORL1, SPATC1, SPIB, SPPL2A, SREBF2, SRGN, SRSF2, SRSF7, SS18, ST8SIA4, STARD10, STAT1, STAT5A, STAT6, STRADA, STX11, STXBP3, STXBP5, SURF6, SYNGR2, TAF10,
TAF12, TAF5, TAPBPL, TBC1D17, TBL3, TBPL1, TCF3, TFRC, TGOLN2, THAP1, THOC1, TIAL1, TICAM1, TICAM2, TIMM21, TIPARP, TIPARP-AS1, TLCD1, TM2D1, TMEM131L, TMEM187, TMEM238, TMEM39A, TMEM69, TMEM88,
TMEM91, TNFAIP3, TNFRSF14, TNK2, TOB2, TOMM6, TOR1AIP1, TOR3A, TP53, TPGS1, TPT1, TRA2B, TRAF3, TRAF3IP2-AS1, TRAF7, TRAPPC3, TRAPPC4, TRAPPC6A, TRIP10, TRIP4, TRMT112, TSNAXIP1, TSPOAP1, TTC32, TTLL12,
TUBB4B, TXN, TXNDC9, TYK2, TYW3, U2SURP, UBAP2, UBAP2L, UBC, UBE2S, UPF2, UQCRC2, USP1, USP37, USP49, USP9X, USPL1, UVRAG, VASP, VOPP1, VPS26C, WAC, WDR1, WDR11, WDR4,
WDR74, WNT10A, WRAP53, XPO1, YJU2, YME1L1, ZBTB1, ZBTB25, ZBTB32, ZBTB37, ZBTB4, ZC3H12C, ZC3H12D, ZC3H4, ZCWPW1, ZFAND3, ZFAS1, ZFP36L1, ZFP36L2, ZFP91, ZFP91-CNTF, ZMIZ2, ZMPSTE24, ZNF143, ZNF165,
ZNF260, ZNF292, ZNF302, ZNF335, ZNF518A, ZNF546, ZNF563, ZNF569, ZNF570, ZNF573, ZNF583, ZNF646, ZNF668, ZNF678, ZNF775, ZNF837, ZNFX1, ZNRD2, ZPBP2, ZSCAN22
